GO term: positive regulation of fibroblast proliferation
Species: Mus musculus
Database: Gene Ontology annotations
Description: Any process that activates or increases the frequency, rate or extent of multiplication or reproduction of fibroblast cells.
Identifier: GO:0048146
Synonyms: up regulation of fibroblast proliferation; up-regulation of fibroblast proliferation; upregulation of fibroblast proliferation
Parent terms: is a positive regulation of cell population proliferation; is a regulation of fibroblast proliferation
Regulates: positively regulates fibroblast proliferation
Child terms with annotated genes: positive regulation of hepatic stellate cell proliferation (5); positive regulation of pancreatic stellate cell proliferation (1)
Aspect: biological process
Evidence codes: IDA direct assay; IEA electronic annotation; IGI genetic interaction; IMP mutant phenotype; ISO sequence orthology; ISS sequence or structural similarity

Genes annotated directly (33):
- Bmi1 (Bmi1 proto-oncogene, polycomb ring finger): involved in, IEA
- Ccnb1 (cyclin B1): acts upstream of or within, IMP PMID:22053081
- Cripto (cripto, EGF-CFC family member): acts upstream of or within, IMP (positively regulates fibroblast proliferation) PMID:9876177
- Ctc1 (CTS telomere maintenance complex component 1): acts upstream of or within, IMP PMID:22531781
- Ddr2 (discoidin domain receptor family, member 2): involved in, IMP PMID:11375938; IMP PMID:11723120
- Dhx9 (DExH-box helicase 9): involved in, ISS; ISO
- Egfr (epidermal growth factor receptor): involved in, IMP PMID:20208556
- Esr1 (estrogen receptor 1 (alpha)): acts upstream of or within, IMP (positively regulates fibroblast proliferation) PMID:18755802
- Fbrs (fibrosin): acts upstream of or within, IDA PMID:7892239
- Fgf10 (fibroblast growth factor 10): acts upstream of or within, IMP (positively regulates fibroblast proliferation) PMID:15130516
- Fndc3b (fibronectin type III domain containing 3B): acts upstream of or within, IMP PMID:19138685
- Fntb (farnesyltransferase, CAAX box, beta): acts upstream of or within, IMP (positively regulates fibroblast proliferation) PMID:15837621
- Fosl2 (fos-like antigen 2): acts upstream of or within, IDA PMID:7936655
- Gas6 (growth arrest specific 6): acts upstream of or within, ISO | involved in, ISS; ISO
- Itgb3 (integrin beta 3): acts upstream of or within, IMP PMID:22984613
- Jun (Jun proto-oncogene, AP-1 transcription factor subunit): acts upstream of or within, IDA PMID:17182846; IGI with Dach1 PMID:17182846
- Kmt2c (lysine (K)-specific methyltransferase 2C): acts upstream of or within, IMP PMID:17021013
- Lig4 (ligase IV, DNA, ATP-dependent): acts upstream of or within, IMP (positively regulates fibroblast proliferation) PMID:10911993; IMP (positively regulates fibroblast proliferation) PMID:9823897
- Mif (macrophage migration inhibitory factor (glycosylation-inhibiting factor)): involved in, IDA PMID:10364264; IEA; ISO
- Mir744 (microRNA 744): acts upstream of or within, IDA PMID:22053081
- Myc (Myc proto-oncogene, bHLH transcription factor): involved in, ISS; ISO
- Ngfr (nerve growth factor receptor (TNFR superfamily, member 16)): acts upstream of or within, IMP (positively regulates fibroblast proliferation) PMID:10588868
- Nras (Nras proto-oncogene, GTPase): acts upstream of or within, IMP PMID:23871832
- Pdgfb (platelet derived growth factor subunit B): involved in, ISS; ISO
- Pml (promyelocytic leukemia): involved in, IMP PMID:23555679
- Rnaseh2b (ribonuclease H2, subunit B): acts upstream of or within, IMP (positively regulates fibroblast proliferation) PMID:22802351
- Sirt6 (sirtuin 6): involved in, IMP PMID:16439206
- Sphk1 (sphingosine kinase 1): acts upstream of or within, ISO
- Tgfb1 (transforming growth factor, beta 1): acts upstream of or within, IDA PMID:23871832
- Tgif1 (TGFB-induced factor homeobox 1): acts upstream of or within, IMP (positively regulates fibroblast proliferation) PMID:16705179
- Wapl (WAPL cohesin release factor): acts upstream of or within, IMP PMID:23975099
- Xrcc4 (X-ray repair complementing 4): acts upstream of or within, IMP (positively regulates fibroblast proliferation) PMID:9875844
- Zmiz1 (zinc finger, MIZ-type containing 1): acts upstream of or within, IMP PMID:17967885

Genes annotated directly: involved in, IEA; ISO (12):
- Cd74 (CD74 antigen (invariant polypeptide of major histocompatibility complex, class II antigen-associated))
- Cdk4 (cyclin dependent kinase 4)
- Cdk6 (cyclin dependent kinase 6)
- Cdkn1a (cyclin dependent kinase inhibitor 1A)
- E2f1 (E2F transcription factor 1)
- Fn1 (fibronectin 1)
- Igf1 (insulin-like growth factor 1)
- Pdgfc (platelet-derived growth factor, C polypeptide)
- Pla2g1b (phospholipase A2, group IB, pancreas)
- Wnt1 (WNT family member 1)
- Wnt2 (WNT family member 2)
- Wnt5a (WNT family member 5A)

Genes annotated directly: involved in, ISS; IEA; ISO (4):
Aqp1, Ereg, Pdgfa, Pdgfra

Genes annotated directly: involved in, ISO; IEA (6):
- Abl1 (Abl proto-oncogene 1, non-receptor tyrosine kinase)
- Ccna2 (cyclin A2)
- Cdc6 (cell division cycle 6)
- Pdgfd (platelet-derived growth factor, D polypeptide)
- Prkdc (protein kinase, DNA activated, catalytic polypeptide)
- Uts2 (urotensin 2)

Genes annotated directly: involved in, ISO (13):
Ager, Agt, Anxa2, Btc, Egf, Fbln1, Grk2, Pdgfrb, Ptprz1, Rasa1, Rasgrf1, Serpine1, Uts2r

Further genes annotated to more specific terms (4):
- Dicer1 (dicer 1, ribonuclease type III)
- Il13 (interleukin 13)
- Mrtfa (myocardin related transcription factor A)
- Myb (Myb proto-oncogene, transcription factor)
